Organism: Mus musculus
Source: MSigDB 2026.2.Mm, GO biological process

Members (94):
- Btla (B and T lymphocyte associated)
- Pkn1 (protein kinase N1)
- Cebpb (CCAAT/enhancer binding protein beta)
- Pla2g2f (phospholipase A2, group IIF)
- Havcr2 (hepatitis A virus cellular receptor 2)
- Twsg1 (twisted gastrulation BMP signaling modulator 1)
- Vsir (V-set immunoregulatory receptor)
- Itch (itchy, E3 ubiquitin protein ligase)
- H2-Aa (histocompatibility 2, class II antigen A, alpha)
- Peli1 (pellino 1)
- Lst1 (leukocyte specific transcript 1)
- Ido1 (indoleamine 2,3-dioxygenase 1)
- Vsig4 (V-set and immunoglobulin domain containing 4)
- Arg2 (arginase type II)
- Fcgr2b (Fc receptor, IgG, low affinity IIb)
- Tmem131l (transmembrane 131 like)
- Xcl1 (chemokine (C motif) ligand 1)
- Grem1 (gremlin 1, DAN family BMP antagonist)
- Vtcn1 (V-set domain containing T cell activation inhibitor 1)
- Ptpn6 (protein tyrosine phosphatase, non-receptor type 6)
- Scgb1a1 (secretoglobin, family 1A, member 1)
- Ripor2 (RHO family interacting cell polarization regulator 2)
- Ceacam1 (CEA cell adhesion molecule 1)
- Dlg5 (discs large MAGUK scaffold protein 5)
- Marchf7 (membrane associated ring-CH-type finger 7)
- Lyn (Lyn proto-oncogene, Src family tyrosine kinase)
- Cblb (Cbl proto-oncogene b)
- Glmn (glomulin, FKBP associated protein)
- Scrib (scribbled planar cell polarity)
- Laptm5 (lysosomal-associated protein transmembrane 5)
- Ccl12 (C-C motif chemokine ligand 12)
- Tnfrsf13b (tumor necrosis factor receptor superfamily, member 13b)
- Pawr (pro-apoptotic WT1 regulator)
- Spn (sialophorin)
- Tarm1 (T cell-interacting, activating receptor on myeloid cells 1)
- Ndfip1 (Nedd4 family interacting protein 1)
- Crp (C-reactive protein, pentraxin-related)
- Il2ra (interleukin 2 receptor, alpha chain)
- Tgfb1 (transforming growth factor, beta 1)
- Gstp1 (glutathione S-transferase, pi 1)
- Cdkn2a (cyclin dependent kinase inhibitor 2A)
- Foxp3 (forkhead box P3)
- Prkar1a (protein kinase, cAMP dependent regulatory, type I, alpha)
- Pla2g5 (phospholipase A2, group V)
- Cd274 (CD274 antigen)
- Cd300a (CD300A molecule)
- Rc3h1 (RING CCCH (C3H) domains 1)
- Atm (ataxia telangiectasia mutated)
- Btk (Bruton agammaglobulinemia tyrosine kinase)
- Il20rb (interleukin 20 receptor beta)
- Cd24a (CD24a antigen)
- Sox11 (SRY (sex determining region Y)-box 11)
- Erbb2 (erb-b2 receptor tyrosine kinase 2)
- Tnfrsf21 (tumor necrosis factor receptor superfamily, member 21)
- Ptpn11 (protein tyrosine phosphatase, non-receptor type 11)
- Btn2a2 (butyrophilin, subfamily 2, member A2)
- Gpnmb (glycoprotein (transmembrane) nmb)
- Enpp3 (ectonucleotide pyrophosphatase/phosphodiesterase 3)
- Lgals9 (lectin, galactose binding, soluble 9)
- Pde5a (phosphodiesterase 5A, cGMP-specific)
- Casp3 (caspase 3)
- Il10 (interleukin 10)
- Arg1 (arginase, liver)
- Inpp5d (inositol polyphosphate-5-phosphatase D)
- Il4i1 (interleukin 4 induced 1)
- Bmp4 (bone morphogenetic protein 4)
- Il33 (interleukin 33)
- Pla2g2d (phospholipase A2, group IID)
- Slc4a2 (solute carrier family 4 (anion exchanger), member 2)
- Sftpd (surfactant associated protein D)
- Crtam (cytotoxic and regulatory T cell molecule)
- Shh (sonic hedgehog signaling molecule)
- Gal (galanin and GMAP prepropeptide)
- Cd44 (CD44 antigen)
- Zc3h12d (zinc finger CCCH type containing 12D)
- Slfn1 (schlafen 1)
- Zbtb7b (zinc finger and BTB domain containing 7B)
- Cd276 (CD276 antigen)
- Sdc4 (syndecan 4)
- Prdm1 (PR domain containing 1, with ZNF domain)
- Il2 (interleukin 2)
- Foxj1 (forkhead box J1)
- Clec4g (C-type lectin domain family 4, member g)
- Tyrobp (TYRO protein tyrosine kinase binding protein)
- Lrrc32 (leucine rich repeat containing 32)
- Mad1l1 (MAD1 mitotic arrest deficient 1-like 1)
- Gnrh1 (gonadotropin releasing hormone 1)
- Dlg1 (discs large MAGUK scaffold protein 1)
- Pdcd1lg2 (programmed cell death 1 ligand 2)
- Ihh (Indian hedgehog)
- Phf7 (PHD finger protein 7)
- Tnfrsf14 (tumor necrosis factor receptor superfamily, member 14 (herpesvirus entry mediator))
- Ctla4 (cytotoxic T-lymphocyte-associated protein 4)
- Prnp (prion protein)

Gene list: GOBP_NEGATIVE_REGULATION_OF_LEUKOCYTE_PROLIFERATION
negative regulation of leukocyte proliferation
Exact source: GO:0070664
